Organism: Mus musculus
Source: miEAA, Cellular miRNAome Highly expressed mature

microRNAs (16):
- mmu-miR-10a-5p
- mmu-miR-148a-3p
- mmu-miR-182-5p
- mmu-miR-191-5p
- mmu-miR-21a-5p
- mmu-miR-22-3p
- mmu-miR-26a-5p
- mmu-miR-27a-3p
- mmu-miR-295-3p
- mmu-miR-302a-3p
- mmu-miR-302a-5p
- mmu-miR-302b-3p
- mmu-miR-302d-3p
- mmu-miR-92a-3p
- mmu-miR-92b-3p
- mmu-miR-99b-5p

microRNA set: Highly expressed in iPSC fibroblast
